GO term: galactosylgalactosylxylosylprotein 3-beta-glucuronosyltransferase activity
Species: Arabidopsis thaliana
Database: Gene Ontology annotations
Description: Catalysis of the reaction: 3-O-(beta-D-galactosyl-(1->3)-beta-D-galactosyl-(1->4)-beta-D-xylosyl)-L-seryl-[protein] + UDP-alpha-D-glucuronate = 3-O-(beta-D-GlcA-(1->3)-beta-D-Gal-(1->3)-beta-D-Gal-(1->4)-beta-D-Xyl)-L-seryl-[protein] + H+ + UDP.
Identifier: GO:0015018
Parent terms: is a glucuronosyltransferase activity
Aspect: molecular function
Evidence codes: IEA electronic annotation

Genes annotated directly: enables, IEA (4):
IRX14, IRX14-L, IRX9, IRX9-L
